Set: VA-ES-BJ
Species: Homo sapiens
Database: Harmonizome dataset COSMIC Cell Line Gene Mutation Profiles
Description: disease: carcinoma, epithelioid (bone primary) (Cell Line Ontology, CLO_0009509)
Set type: cell line
Association: gene-cell line associations by mutation of gene in cell line
Measurement: gene mutation by data aggregation

Genes (205):
ABCA13, ACOT13, ADAM33, ADAP2, ADCY5, ADGRE3, ADGRF3, ALG5, ALPP, ALS2CL, ALX3, ANO2, ANO4, ARAF, ARHGAP39, ARID4A, ART4, ATF7IP, ATN1, ATP12A, ATXN3, BAZ2A, BICDL2, BLM, BLTP2,
BNC2, CACNA1C, CBX6, CCDC66, CCDC77, CDC123, CDS1, CEACAM3, CFAP58, CHD8, CLPTM1L, CLSTN2, COL4A4, COL6A6, CRPPA, CTBS, CYP2E1, DDX11, DLX2, DNAH2, DNAJB4, DNAJB7, DPF1, DYNC1I1, EEF1D,
EFCAB5, EFNA1, ELK3, ELN, F13A1, FANCC, FASN, FBXO27, FBXO34, FCHO2, FIG4, FTO, FYN, GDF2, GJB4, GLG1, GOLGA6D, GRIN2C, GRM3, H19, HDAC3, HEXD, HGSNAT, HIC2, HIVEP1,
HK1, HLA-DRB1, HNF4A, HSPB1, HTRA1, IPO8, IRAG1, ITPR3, KCNB1, KCNH6, KCNK17, KIAA1755, KIF1C, KIF20B, KLHL30, KMT2D, KRT37, KRT38, KRT8, KRT84, KRTAP4-8, KRTAP5-10, KSR2, LAMB1, LIPT1,
LOXL4, MADD, MAP10, MBOAT1, MMP11, MROH2B, MUC4, MYBPH, MYOF, NCOA7, NES, NF2, NME1-NME2, NME2, NOS1, NPAS3, NPC1, NRDC, OBSCN, OBSL1, OR4A13P, PCDHA1, PCDHA6, PDE4DIP, PDPR,
PHOSPHO1, PIEZO1, PIGR, PJA2, PNISR, POGLUT3, POLA2, PRDM2, PRF1, PRMT8, PRR12, PRR5, PXYLP1, QTRT1, RANBP2, RASSF4, RAVER1, RBM20, RFXANK, RGS7BP, RLN1, RPA2, RPN2, RTBDN, RYR1,
SAP130, SATB1, SCFD1, SEPTIN1, SEPTIN14, SH3BP1, SLC22A24, SLITRK2, SMARCB1, SMCP, SPTA1, SRPK2, SSH1, STK11IP, STOX1, STT3A, SUPT5H, SYNE1, SYT1, TAS1R2, TBX20, TCAF2, TCP10L2, TICAM1, TNFAIP3,
TPRG1, TPSB2, TRIM71, TSC22D1, TSEN2, TSHZ1, TSKS, TTC16, TTLL6, TTN, TULP2, UBQLN1, UTP20, WASH3P, WDR81, WDR93, XPC, YES1, ZDHHC11, ZIM2, ZNF155, ZNF383, ZNF404, ZNF417, ZNF488,
ZNF518A, ZNF596, ZNF749, ZNF780B, ZSWIM4
